# peptide butyryltransferase activity

Organism: Candidozyma auris
Source: Gene Ontology annotations
Aspect: molecular function
Evidence codes: IEA electronic annotation

Catalysis of the reaction: butyryl-CoA + lysine in peptide = CoA + N-butyryl-lysine-peptide.

Genes annotated directly (1):
- B9J08_003814: enables, IEA

Identifier: GO:0140065
Parent terms: is a acyltransferase activity, transferring groups other than amino-acyl groups
